Organism: Macaca mulatta
Source: Gene Ontology annotations
Aspect: biological process
Evidence codes: IEA electronic annotation

Genes annotated directly (1):
- DAPK1 (death associated protein kinase 1): involved in, IEA

GO term: positive regulation of autophagic cell death
Any process that activates or increases the frequency, rate or extent of autophagic cell death.
Identifier: GO:1904094
Synonyms: positive regulation of programmed cell death by macroautophagy; up regulation of autophagic cell death; up regulation of programmed cell death by macroautophagy; up-regulation of autophagic cell death; up-regulation of programmed cell death by macroautophagy; upregulation of autophagic cell death
Parent terms: is a positive regulation of programmed cell death; is a regulation of autophagic cell death
Regulates: positively regulates autophagic cell death
